Organism: Xenopus laevis
Source: Gene Ontology annotations
Aspect: molecular function
Evidence codes: ISS sequence or structural similarity

Genes annotated directly (1):
- pacc1.L: enables, ISS

GO term: pH-gated chloride channel activity
A gated channel activity that enables the transmembrane transfer of a chloride ion by a channel that opens in response to a change in pH.
Identifier: GO:0061797
Parent terms: is a chloride channel activity; is a ligand-gated monoatomic anion channel activity; is a pH-gated monoatomic ion channel activity
